positive regulation of actin filament polymerization (GO:0030838)
Caenorhabditis elegans, WormEnrichr library Coexpression Predicted GO Biological Process 2018

Set type: genes predicted for the term from their co-expression with genes already linked to it

Genes (200):
ace-3, acy-1, aex-3, afd-1, ajm-1, alg-1, apb-1, apl-1, aqp-2, ark-1, atf-2, atf-7, atx-2, B0198.3, C18B2.4, C24A8.6, ccb-1, ccep-290, cdc-42, ceh-37, ceh-48, cmd-1, cog-1, col-76, crb-1,
csnk-1, daf-1, daf-16, daf-19, dgn-1, dlg-1, dlk-1, dot-1.1, dsh-1, dyc-1, dyn-1, dys-1, eat-16, eat-17, egl-13, egl-27, egl-30, egl-44, egl-9, ehs-1, elt-3, elt-6, etr-1, exc-7, F18H3.4,
F26A10.2, F41C3.8, F43B10.1, F47G4.4, fkh-9, fos-1, frm-3, ftt-2, fzr-1, gid-2, gpb-1, grdn-1, gsa-1, gsk-3, gsp-1, hbl-1, hda-4, his-71, hlb-1, hlh-30, hmr-1, hrpa-2, ift-81, ima-3, ipp-5,
jac-1, jmjd-3.1, jph-1, kin-2, kin-20, kin-29, klc-2, klf-3, klp-11, ldb-1, let-526, let-60, lev-8, lin-1, lin-17, lin-23, lin-45, lin-59, lip-1, lit-1, lrch-1, mab-31, madd-2, max-2, mbk-2,
mel-11, mig-10, mlk-1, mnk-1, mvk-1, nab-1, ncl-1, nhr-3, nhr-49, nhx-4, nsy-4, pac-1, par-1, pat-12, peb-1, pkc-1, plpp-1.1, plx-2, pptr-1, pry-1, ptb-1, ptp-3, pxf-1, rab-1, rab-11.1,
rab-5, rab-7, ras-1, rcan-1, rfip-1, rhgf-2, rho-1, ric-3, rin-1, sam-10, sax-3, scpl-1, sdn-1, sdpn-1, sea-2, sek-1, sem-4, shn-1, siah-1, sid-3, skn-1, sma-9, smp-1, snf-1, soc-2,
sox-3, spc-1, spk-1, sqst-1, srp-1, sup-12, sup-26, sup-37, syx-2, tag-343, tni-1, tnt-3, toca-1, tol-1, tsp-14, twk-31, ubc-20, uig-1, unc-108, unc-11, unc-115, unc-129, unc-15, unc-34, unc-43,
unc-44, unc-51, unc-53, unc-57, unc-70, unc-83, unc-84, unc-94, unc-96, unc-97, vab-1, vab-3, vab-9, vha-10, vhp-1, wnk-1, Y59C2A.1, Y82E9BR.14, yap-1, zag-1, zfh-2, zfp-1, zfp-3, zip-2, zip-9
